# MP:0005205 abnormal eye anterior chamber morphology

Organism: Mus musculus
Source: Enrichr library MGI Mammalian Phenotype 2017
Set type: genes associated with a phenotype

Genes (17):
Bcar3 Col4a2 Col8a1 Col8a2 Foxe3 Gnpat Limk2 Lmx1b Lyst Mcph1 Otx1 Pitx2 Pxdn Rock2 Sh3pxd2b Tdrd7 Tgfb2
